Organism: Homo sapiens
Source: Harmonizome dataset DisGeNET Gene-Phenotype Associations
Set type: phenotype
Association: gene-phenotype associations curated from genetic association studies
Measurement: genetic association by data aggregation from genome-wide association and other genetic association studies

Genes (25):
ACCS ACSS2 ACTL6A AEBP1 CAPN9 FBN1 FRAS1 FREM2 GLI3 GMNN GNPTAB KCNMA1 KMT2E LIF LTBP4 NPIPA1 NPIPA2 NSD1 OSM PLA2G15 PLOD1 RIN2 SLC32A1 SOS1 TRPS1

Gene set: Umbilical Hernia
A intestinal disease characterized by the protrusion by part of the intestine though an opening in the abdominal muscles. (Human Disease Ontology, DOID_0060321)
Link: https://www.disgenet.org/browser/0/1/0/C0019322
